Benign neoplasm of uterus
Homo sapiens, Enrichr library PheWeb 2019

Set type: genes mapped to variants associated with a trait
Resource: http://pheweb.sph.umich.edu/

Genes (25):
- AC004754.1
- AGTPBP1 (ATP/GTP binding carboxypeptidase 1)
- ANTXRL (ANTXR like)
- ATP9B (ATPase phospholipid transporting 9B)
- CACNA1E (calcium voltage-gated channel subunit alpha1 E)
- CHORDC1 (cysteine and histidine rich domain containing 1)
- DAOA (D-amino acid oxidase activator)
- FAM234A (family with sequence similarity 234 member A)
- FAT3 (FAT atypical cadherin 3)
- GAS7 (growth arrest specific 7)
- GNAI1 (G protein subunit alpha i1)
- IRX3 (iroquois homeobox 3)
- NDUFB4 (NADH:ubiquinone oxidoreductase subunit B4)
- NFIB (nuclear factor I B)
- PHACTR1 (phosphatase and actin regulator 1)
- PLXNA2 (plexin A2)
- POLR1F (RNA polymerase I subunit F)
- SERINC2 (serine incorporator 2)
- SGCG (sarcoglycan gamma)
- SPRY2 (sprouty RTK signaling antagonist 2)
- SPTB (spectrin beta, erythrocytic)
- TBX20 (T-box transcription factor 20)
- TENM3 (teneurin transmembrane protein 3)
- TMEM114 (transmembrane protein 114)
- VSTM2A (V-set and transmembrane domain containing 2A)
